# atrioventricular block

Organism: Homo sapiens
Source: GenCC gene-disease validity submissions

Genes (2):
- DES (desmin): strong (autosomal dominant, Genomics England PanelApp); strong (autosomal recessive, Genomics England PanelApp)
- LMNA (lamin A/C): strong (autosomal dominant, Genomics England PanelApp)

Identifier: MONDO:0000465
